GO term: keratan sulfotransferase activity
Species: Gallus gallus
Database: Gene Ontology annotations
Description: Catalysis of the reaction: 3'-phosphoadenosine 5'-phosphosulfate + keratan = adenosine 3',5'-bisphosphate + keratan 6'-sulfate.
Identifier: GO:0045130
Synonyms: keratan sulfate Gal-6-sulfotransferase activity; keratan sulphotransferase activity
Parent terms: is a proteoglycan sulfotransferase activity
Aspect: molecular function
Evidence codes: EXP inferred from experiment; IBA biological aspect of ancestor; IEA electronic annotation

Genes annotated directly (3):
- CHST1 (carbohydrate sulfotransferase 1): enables, IBA; IEA
- CHST3 (carbohydrate sulfotransferase 3): enables, EXP PMID:7629189; IEA
- CHST6 (carbohydrate sulfotransferase 6): enables, IBA; IEA
